Transcription factor: JMJD6 (jumonji domain containing 6, arginine demethylase and lysine hydroxylase) (part 1 of 4)
Species: Homo sapiens
Database: TFLink, small- and large-scale evidence

Targets (11291):
AAAS, AACS, AADAT, AAGAB, AAK1, AAMDC, AAMP, AANAT, AAR2, AARS1, AARS2, AASDH, AASDHPPT, AATF, ABAT, ABCA1, ABCA2, ABCA3, ABCA4, ABCA5, ABCA7, ABCB10, ABCB6, ABCB8, ABCB9,
ABCC10, ABCC11, ABCC12, ABCC3, ABCC4, ABCC5, ABCC8, ABCD1, ABCD2, ABCD3, ABCD4, ABCE1, ABCF1, ABCF2, ABCF3, ABCG1, ABCG2, ABCG4, ABHD10, ABHD11, ABHD12, ABHD13, ABHD14A, ABHD14A-ACY1, ABHD14B,
ABHD15, ABHD16A, ABHD17B, ABHD17C, ABHD18, ABHD3, ABHD4, ABHD5, ABHD6, ABI2, ABITRAM, ABL1, ABL2, ABLIM1, ABLIM2, ABLIM3, ABR, ABRAXAS1, ABRAXAS2, ABT1, ABTB1, ABTB2, ABTB3, ACAA1, ACAA2,
ACACA, ACACB, ACAD11, ACAD8, ACAD9, ACADL, ACADM, ACADS, ACADSB, ACADVL, ACAP2, ACAP3, ACAT1, ACAT2, ACBD3, ACBD4, ACBD5, ACBD7, ACCS, ACD, ACE, ACER2, ACER3, ACHE, ACIN1,
ACKR2, ACLY, ACO1, ACO2, ACOT13, ACOT7, ACOT8, ACOT9, ACOX1, ACOX3, ACP1, ACP2, ACP3, ACSF3, ACSL1, ACSL3, ACSS1, ACSS2, ACTA2, ACTB, ACTG1, ACTL6A, ACTL6B, ACTL8, ACTMAP,
ACTN1, ACTN2, ACTN3, ACTN4, ACTR10, ACTR1A, ACTR1B, ACTR2, ACTR3, ACTR3C, ACTR5, ACTR6, ACTR8, ACVR1, ACVR1B, ACVR1C, ACVR2A, ACY1, ACYP1, ACYP2, ADA, ADAM10, ADAM11, ADAM15, ADAM17,
ADAM22, ADAM9, ADAMTS1, ADAMTS14, ADAMTS15, ADAMTS16, ADAMTS17, ADAMTS2, ADAMTS3, ADAMTS4, ADAMTS6, ADAMTS9, ADAMTSL1, ADAMTSL4, ADAMTSL5, ADAP1, ADAP2, ADAR, ADARB1, ADAT1, ADAT2, ADAT3, ADCK1, ADCK2, ADCK5,
ADCY1, ADCY3, ADCY4, ADCY7, ADCY9, ADD1, ADD3, ADGRA2, ADGRA3, ADGRB1, ADGRB2, ADGRB3, ADGRE3, ADGRF3, ADGRG1, ADGRG6, ADGRL1, ADGRL2, ADGRL3, ADGRV1, ADH5, ADHFE1, ADI1, ADIPOR1, ADIPOR2,
ADISSP, ADK, ADM, ADNP, ADNP2, ADO, ADORA1, ADORA2A, ADORA2B, ADPGK, ADPRHL1, ADPRM, ADPRS, ADRA1A, ADRA1B, ADRA1D, ADRA2A, ADRA2B, ADRM1, ADSL, ADSS1, AEBP2, AFAP1, AFAP1L1, AFDN,
AFF1, AFF3, AFF4, AFG1L, AFG2A, AFG3L2, AFMID, AFTPH, AGA, AGAP1, AGAP2, AGAP3, AGBL3, AGBL5, AGFG1, AGFG2, AGK, AGL, AGO1, AGO2, AGO3, AGPAT1, AGPAT3, AGPAT4, AGPAT5,
AGPS, AGRN, AGTPBP1, AGTR1, AHCTF1, AHCY, AHCYL1, AHCYL2, AHDC1, AHI1, AHNAK, AHRR, AHSA1, AHSA2P, AIDA, AIF1L, AIFM1, AIFM2, AIG1, AIMP1, AIMP2, AIPL1, AIRIM, AJUBA, AK2,
AK3, AK4, AK5, AK6, AK7, AK9, AKAP1, AKAP10, AKAP11, AKAP13, AKAP17A, AKAP19, AKAP3, AKAP5, AKAP6, AKAP7, AKAP8, AKAP8L, AKAP9, AKIP1, AKIRIN1, AKIRIN2, AKNAD1, AKR1A1, AKR1B1,
AKR1D1, AKR7A2, AKT1, AKT1S1, AKT2, AKT3, AKTIP, ALAD, ALAS1, ALCAM, ALDH16A1, ALDH18A1, ALDH1A2, ALDH1A3, ALDH1B1, ALDH2, ALDH3A1, ALDH3A2, ALDH3B1, ALDH4A1, ALDH6A1, ALDH7A1, ALDH9A1, ALDOA, ALG1,
ALG10, ALG10B, ALG11, ALG12, ALG13, ALG14, ALG2, ALG3, ALG5, ALG6, ALG8, ALG9, ALK, ALKAL2, ALKBH1, ALKBH2, ALKBH3, ALKBH4, ALKBH5, ALKBH6, ALKBH7, ALMS1, ALOX12B, ALOX5, ALOXE3,
ALPL, ALS2, ALX4, ALYREF, AMBRA1, AMD1, AMDHD1, AMDHD2, AMER1, AMFR, AMIGO2, AMMECR1, AMMECR1L, AMN, AMN1, AMOTL2, AMPD2, AMPD3, AMZ1, AMZ2, ANAPC1, ANAPC10, ANAPC11, ANAPC13, ANAPC15,
ANAPC16, ANAPC2, ANAPC4, ANAPC5, ANAPC7, ANG, ANGEL1, ANGEL2, ANGPTL1, ANGPTL2, ANGPTL4, ANGPTL6, ANK1, ANK2, ANK3, ANKAR, ANKEF1, ANKH, ANKHD1, ANKHD1-EIF4EBP3, ANKIB1, ANKLE2, ANKMY1, ANKMY2, ANKRA2,
ANKRD10, ANKRD11, ANKRD12, ANKRD13A, ANKRD13B, ANKRD13C, ANKRD13C-DT, ANKRD13D, ANKRD16, ANKRD17, ANKRD18A, ANKRD18B, ANKRD2, ANKRD20A4P, ANKRD23, ANKRD24, ANKRD27, ANKRD28, ANKRD31, ANKRD33B, ANKRD34A, ANKRD34B, ANKRD36, ANKRD36B, ANKRD36C,
ANKRD37, ANKRD39, ANKRD40, ANKRD44, ANKRD46, ANKRD49, ANKRD50, ANKRD52, ANKRD53, ANKRD54, ANKRD6, ANKRD65, ANKRD7, ANKRD9, ANKS1B, ANKS3, ANKS6, ANKZF1, ANLN, ANO10, ANO2, ANO3, ANO6, ANO7, ANO8,
ANP32A, ANP32B, ANP32E, ANTKMT, ANTXR1, ANTXR2, ANXA11, ANXA2, ANXA2R, ANXA4, ANXA5, ANXA6, AOAH, AOC2, AOPEP, AP1AR, AP1B1, AP1G1, AP1G2, AP1M1, AP2A1, AP2A2, AP2B1, AP2M1, AP2S1,
AP3B1, AP3B2, AP3D1, AP3M1, AP3M2, AP3S1, AP3S2, AP4B1, AP4E1, AP4M1, AP4S1, AP5M1, AP5S1, AP5Z1, APAF1, APBA1, APBA2, APBA3, APBB1, APBB2, APBB3, APC, APC2, APCDD1, APEH,
APEX1, APEX2, APH1A, APH1B, API5, APIP, APLF, APLP2, APMAP, APOBEC3B, APOBEC3G, APOE, APOL2, APOL3, APOLD1, APOM, APOO, APP, APPBP2, APPL1, APPL2, APRT, APTX, AQP11, AQP3,
AQP4, AQP6, AQP7, AQR, ARAF, ARAP1, ARAP2, ARAP3, ARB2A, ARC, ARCN1, AREL1, ARF1, ARF3, ARF4, ARF5, ARF6, ARFGAP1, ARFGAP2, ARFGAP3, ARFGEF1, ARFGEF2, ARFGEF3, ARFIP1, ARFIP2,
ARFRP1, ARG2, ARGLU1, ARHGAP1, ARHGAP11A, ARHGAP12, ARHGAP17, ARHGAP18, ARHGAP20, ARHGAP21, ARHGAP22, ARHGAP26, ARHGAP32, ARHGAP4, ARHGAP40, ARHGAP42, ARHGAP45, ARHGAP5, ARHGAP9, ARHGDIA, ARHGDIG, ARHGEF1, ARHGEF10, ARHGEF11, ARHGEF12,
ARHGEF16, ARHGEF17, ARHGEF18, ARHGEF19, ARHGEF2, ARHGEF25, ARHGEF26, ARHGEF28, ARHGEF3, ARHGEF37, ARHGEF39, ARHGEF4, ARHGEF40, ARHGEF6, ARHGEF7, ARHGEF9, ARID1A, ARID1B, ARID2, ARID3A, ARID3B, ARID4A, ARID4B, ARID5A, ARIH1,
ARIH2, ARK2C, ARK2N, ARL1, ARL10, ARL13B, ARL14EP, ARL15, ARL16, ARL2, ARL2-SNX15, ARL2BP, ARL3, ARL4A, ARL4C, ARL4D, ARL5A, ARL5B, ARL6, ARL6IP1, ARL6IP4, ARL6IP6, ARL8A, ARL8B, ARMC1,
ARMC10, ARMC12, ARMC2, ARMC5, ARMC6, ARMC7, ARMC8, ARMC9, ARMCX3, ARMCX4, ARMCX5, ARMCX6, ARMH1, ARMH3, ARMH4, ARNT, ARPC1A, ARPC1B, ARPC2, ARPC3, ARPC5, ARPC5L, ARPP19, ARRB1, ARRB2,
ARRDC2, ARRDC3, ARSA, ARSD, ARSG, ARSJ, ARSK, ART3, ART4, ARTN, ARV1, ARVCF, ARX, ASAH1, ASAH2B, ASAP1, ASAP2, ASB1, ASB16, ASB3, ASB4, ASB6, ASB7, ASB9, ASCC1,
ASCC2, ASCC3, ASDURF, ASF1A, ASF1B, ASGR1, ASH1L, ASH2L, ASIC1, ASIC3, ASIC4, ASL, ASMTL, ASNS, ASNSD1, ASPH, ASPHD1, ASPHD2, ASPM, ASPNAT, ASPSCR1, ASTE1, ASTN2, ASXL1, ASXL2,
ATAD2, ATAD2B, ATAD3A, ATAD3B, ATAT1, ATE1, ATF1, ATF2, ATF3, ATF4, ATF5, ATF6, ATF6B, ATF7, ATF7-NPFF, ATF7IP, ATG10, ATG101, ATG12, ATG13, ATG14, ATG16L1, ATG16L2, ATG2A, ATG3,
ATG4A, ATG4B, ATG4C, ATG4D, ATG5, ATG9A, ATG9B, ATIC, ATL1, ATL2, ATL3, ATM, ATMIN, ATN1, ATOH8, ATOSA, ATOSB, ATOX1, ATP10A, ATP10B, ATP10D, ATP11A, ATP11B, ATP11C, ATP13A1,
ATP13A3, ATP13A4, ATP1A1, ATP1B1, ATP1B2, ATP1B3, ATP23, ATP2A1, ATP2A2, ATP2B1, ATP2B4, ATP2C1, ATP5F1A, ATP5F1B, ATP5F1D, ATP5F1E, ATP5IF1, ATP5MC1, ATP5MC2, ATP5MC3, ATP5ME, ATP5MF, ATP5MF-PTCD1, ATP5MG, ATP5MJ,
ATP5MK, ATP5PB, ATP5PD, ATP5PF, ATP5PO, ATP6AP1, ATP6AP1L, ATP6AP2, ATP6V0A1, ATP6V0A2, ATP6V0B, ATP6V0C, ATP6V0D1, ATP6V0E2, ATP6V1A, ATP6V1B2, ATP6V1C1, ATP6V1C2, ATP6V1D, ATP6V1E1, ATP6V1E2, ATP6V1F, ATP6V1G1, ATP6V1G2, ATP6V1G2-DDX39B,
ATP6V1H, ATP7A, ATP7B, ATP8A1, ATP8B1, ATP8B2, ATP8B3, ATP9A, ATP9B, ATPAF1, ATPAF2, ATPSCKMT, ATR, ATRAID, ATRIP, ATRN, ATRNL1, ATXN1, ATXN10, ATXN2, ATXN2L, ATXN3, ATXN7, ATXN7L1, ATXN7L2,
ATXN7L3, ATXN7L3B, AUH, AUNIP, AUP1, AURKA, AURKAIP1, AURKB, AUTS2, AVL9, AVPI1, AVPR1B, AXDND1, AXIN2, AXL, AZI2, AZIN1, AZIN2, B2M, B3GALNT1, B3GALNT2, B3GALT4, B3GALT5, B3GALT6, B3GAT2,
B3GAT3, B3GLCT, B3GNT4, B3GNT5, B4GALNT1, B4GALNT3, B4GALNT4, B4GALT1, B4GALT2, B4GALT3, B4GALT4, B4GALT5, B4GALT6, B4GALT7, B9D1, B9D2, BABAM1, BABAM2, BACE1, BACE2, BACH1, BACH2, BAD, BAG1, BAG2,
BAG5, BAG6, BAHCC1, BAHD1, BAIAP2, BAIAP2L1, BAIAP3, BAK1, BAMBI, BANF1, BANK1, BANP, BAP1, BAP18, BARD1, BARHL1, BARHL2, BARX1, BASP1, BATF3, BAX, BAZ1A, BAZ1B, BAZ2A, BAZ2B,
BBC3, BBIP1, BBLN, BBOF1, BBOX1, BBS10, BBS2, BBS4, BBS7, BBS9, BBX, BCAM, BCAP29, BCAP31, BCAR1, BCAR3, BCAS2, BCAS4, BCAT1, BCAT2, BCCIP, BCDIN3D, BCKDHA, BCKDHB, BCKDK,
BCL10, BCL11A, BCL11B, BCL2, BCL2L1, BCL2L11, BCL2L12, BCL2L13, BCL2L2, BCL3, BCL6, BCL6B, BCL7A, BCL7B, BCL7C, BCL9, BCL9L, BCLAF1, BCO2, BCOR, BCORL1, BCR, BDH1, BDNF, BDP1,
BEAN1, BECN1, BEND3, BEND4, BEND6, BEND7, BEST1, BET1L, BEX3, BEX4, BFSP1, BHLHE40, BHLHE41, BICC1, BICD1, BICD2, BICDL1, BICRA, BICRAL, BID, BIK, BIN1, BIN3, BIRC2, BIRC5,
BIRC6, BIVM, BKGD, BLCAP, BLM, BLMH, BLOC1S1, BLOC1S2, BLOC1S3, BLOC1S5, BLOC1S5-TXNDC5, BLOC1S6, BLTP1, BLTP2, BLTP3A, BLTP3B, BLVRA, BLVRB, BLZF1, BMAL1, BMAL2, BMI1, BMP1, BMP2, BMP2K,
BMP4, BMP6, BMP7, BMP8A, BMP8B, BMPER, BMPR1A, BMPR1B, BMPR2, BMS1, BNIP1, BNIP2, BNIP3, BNIP3L, BOC, BOD1, BOD1L1, BOLA1, BOLA3, BOP1, BORA, BORCS5, BORCS7, BORCS7-ASMT, BORCS8,
BPGM, BPHL, BPNT1, BPNT2, BPTF, BRAF, BRAT1, BRCA1, BRCA2, BRCC3, BRD1, BRD10, BRD2, BRD3, BRD3OS, BRD4, BRD8, BRD9, BRF1, BRF2, BRI3, BRIP1, BRIX1, BRK1, BRME1,
BRMS1, BROX, BRPF1, BRPF3, BRSK1, BRSK2, BRWD1, BRWD3, BSDC1, BSG, BSN, BSND, BTAF1, BTBD1, BTBD10, BTBD16, BTBD19, BTBD3, BTBD6, BTBD7, BTBD9, BTC, BTD, BTF3, BTF3L4,
BTG1, BTG2, BTG3, BTK, BTN2A1, BTN2A2, BTN3A1, BTN3A2, BTN3A3, BTRC, BUB1, BUB1B, BUB3, BUD13, BUD23, BUD31, BYSL, BZW1, BZW2, C10orf143, C10orf67, C10orf90, C11orf24, C11orf68, C11orf71,
C11orf91, C11orf96, C11orf98, C12orf43, C12orf57, C12orf60, C12orf76, C14orf119, C14orf132, C14orf93, C15orf40, C15orf61, C16orf46, C16orf86, C16orf95, C17orf100, C17orf58, C17orf75, C18orf21, C18orf32, C18orf54, C19orf12, C19orf25, C19orf38, C19orf44,
C19orf48P, C19orf53, C19orf73, C1D, C1GALT1, C1GALT1C1, C1orf105, C1orf122, C1orf159, C1orf174, C1orf198, C1orf21, C1orf216, C1orf232, C1orf35, C1orf50, C1orf52, C1orf53, C1orf56, C1orf74, C1QBP, C1QC, C1QL4, C1QTNF1, C1QTNF2,
C1QTNF6, C1R, C1RL, C1S, C2, C20orf96, C21orf58, C22orf23, C22orf46P, C2CD2, C2CD2L, C2CD3, C2CD5, C2orf15, C2orf42, C2orf68, C2orf69, C2orf72, C2orf76, C2orf80, C2orf81, C2orf92, C3orf18, C3orf36, C3orf38,
C3orf52, C3orf80, C4orf33, C4orf36, C4orf46, C5AR1, C5orf15, C5orf24, C5orf34, C5orf47, C5orf63, C6orf120, C6orf136, C6orf141, C6orf52, C6orf58, C6orf62, C6orf89, C7orf25, C7orf57, C8G, C8orf44, C8orf58, C8orf76, C8orf82,
C9, C9orf40, C9orf43, C9orf72, C9orf78, C9orf85, CA11, CA12, CA13, CA14, CA2, CA5B, CA7, CAAP1, CAB39, CAB39L, CABIN1, CABLES1, CABLES2, CABP1, CACFD1, CACHD1, CACNA1A, CACNA1C, CACNA1D,
CACNA1E, CACNA1G, CACNA1H, CACNA1S, CACNA2D1, CACNA2D4, CACNB2, CACNB3, CACNB4, CACNG2, CACTIN, CACUL1, CACYBP, CAD, CADM1, CADPS, CADPS2, CAGE1, CALB2, CALCB, CALCOCO1, CALCOCO2, CALD1, CALHM6, CALM1,
CALM2, CALM3, CALR, CALR3, CALU, CAMK1D, CAMK2D, CAMK2G, CAMK2N1, CAMK4, CAMKK1, CAMKK2, CAMKMT, CAMLG, CAMSAP1, CAMSAP2, CAMTA1, CAMTA2, CAND1, CANT1, CANX, CAP1, CAPG, CAPN1, CAPN10,
CAPN12, CAPN14, CAPN15, CAPN2, CAPN5, CAPNS1, CAPRIN1, CAPRIN2, CAPS2, CAPZA1, CAPZA2, CAPZB, CARD10, CARD19, CARD8, CARF, CARINH, CARM1, CARMIL1, CARMIL2, CARMIL3, CARNMT1, CARS1, CARS2, CASC3,
CASD1, CASK, CASKIN1, CASKIN2, CASP2, CASP3, CASP6, CASP7, CASP8, CASP9, CAST, CASTOR1, CASTOR3P, CASZ1, CAT, CATSPERD, CATSPERG, CATSPERZ, CAV1, CAV2, CAVIN3, CBFA2T2, CBFA2T3, CBFB, CBL,
CBLB, CBLL1, CBLN1, CBLN2, CBLN3, CBR4, CBX1, CBX2, CBX3, CBX4, CBX5, CBX6, CBX7, CBX8, CBY1, CC2D1A, CC2D1B, CC2D2A, CC2D2B, CCAR1, CCAR2, CCDC102A, CCDC102B, CCDC106, CCDC107,
CCDC110, CCDC112, CCDC117, CCDC12, CCDC121, CCDC124, CCDC125, CCDC126, CCDC127, CCDC13, CCDC134, CCDC136, CCDC137, CCDC138, CCDC14, CCDC142, CCDC144A, CCDC146, CCDC148, CCDC149, CCDC15, CCDC150, CCDC157, CCDC159, CCDC163,
CCDC171, CCDC174, CCDC175, CCDC177, CCDC18, CCDC181, CCDC184, CCDC186, CCDC191, CCDC194, CCDC22, CCDC24, CCDC25, CCDC28A, CCDC28A-AS1, CCDC28B, CCDC3, CCDC30, CCDC33, CCDC34, CCDC38, CCDC40, CCDC42, CCDC43, CCDC47,
CCDC51, CCDC57, CCDC59, CCDC6, CCDC66, CCDC7, CCDC71, CCDC71L, CCDC77, CCDC78, CCDC8, CCDC80, CCDC82, CCDC83, CCDC85A, CCDC85B, CCDC85C, CCDC86, CCDC88A, CCDC88B, CCDC88C, CCDC9, CCDC90B, CCDC91, CCDC92,
CCDC97, CCDC9B, CCKBR, CCL2, CCL27, CCM2, CCN1, CCN3, CCNA2, CCNB1, CCNB1IP1, CCNB2, CCNB3, CCNC, CCND1, CCND2, CCND3, CCNDBP1, CCNE1, CCNE2, CCNF, CCNG1, CCNG2, CCNH, CCNI,
CCNI2, CCNJ, CCNJL, CCNK, CCNL1, CCNL2, CCNO, CCNQ, CCNT1, CCNT2, CCNY, CCNYL1, CCP110, CCPG1, CCR10, CCS, CCSAP, CCSER2, CCT2, CCT3, CCT4, CCT5, CCT6A, CCT6B, CCT8,
CCZ1, CCZ1B, CD151, CD164, CD24, CD274, CD276, CD2AP, CD2BP2, CD300LG, CD320, CD44, CD46, CD47, CD55, CD59, CD63, CD72, CD81, CD82, CD83, CD8A, CD9, CD99, CD99L2,
CDADC1, CDC123, CDC14A, CDC14B, CDC20, CDC23, CDC25A, CDC25B, CDC25C, CDC26, CDC27, CDC34, CDC37, CDC37L1, CDC40, CDC42, CDC42BPA, CDC42BPB, CDC42BPG, CDC42EP3, CDC42EP4, CDC42SE1, CDC42SE2, CDC45, CDC50A,
CDC5L, CDC6, CDC7, CDC73, CDCA2, CDCA3, CDCA4, CDCA5, CDCA7, CDCA7L, CDCA8, CDH2, CDH22, CDH23, CDH24, CDH3, CDH8, CDHR2, CDHR3, CDIN1, CDIP1, CDIPT, CDK1, CDK10, CDK11A,
CDK11B, CDK12, CDK13, CDK14, CDK16, CDK17, CDK18, CDK19, CDK2, CDK20, CDK2AP1, CDK2AP2, CDK3, CDK4, CDK5, CDK5R1, CDK5RAP1, CDK5RAP2, CDK5RAP3, CDK6, CDK7, CDK8, CDK9, CDKAL1, CDKL1,
CDKL3, CDKL5, CDKN1A, CDKN1B, CDKN1C, CDKN2A, CDKN2AIP, CDKN2B, CDKN2C, CDKN2D, CDKN3, CDNF, CDO1, CDON, CDPF1, CDR2, CDR2L, CDS1, CDS2, CDT1, CDV3, CDYL, CDYL2, CEACAM1, CEACAM7,
CEBPA, CEBPB, CEBPE, CEBPG, CEBPZ, CECR2, CELF1, CELF2, CELF4, CELF5, CELF6, CELSR1, CELSR2, CELSR3, CEMIP, CEMIP2, CEMP1, CENPA, CENPB, CENPBD1P, CENPE, CENPF, CENPH, CENPI, CENPK,
CENPL, CENPM, CENPN, CENPO, CENPP, CENPS, CENPS-CORT, CENPT, CENPU, CENPV, CENPW, CENPX, CEP104, CEP112, CEP120, CEP126, CEP128, CEP131, CEP135, CEP152, CEP162, CEP164, CEP170, CEP170B, CEP19,
CEP192, CEP250, CEP290, CEP350, CEP41, CEP43, CEP44, CEP55, CEP57, CEP57L1, CEP63, CEP68, CEP70, CEP72, CEP76, CEP78, CEP83, CEP85, CEP85L, CEP95, CEP97, CEPT1, CER1, CERCAM, CERK,
CERS2, CERS4, CERS5, CERS6, CERT1, CES2, CES3, CES5A, CETN2, CETN3, CFAP119, CFAP126, CFAP144, CFAP184, CFAP20, CFAP206, CFAP20DC, CFAP210, CFAP221, CFAP251, CFAP276, CFAP298, CFAP298-TCP10L, CFAP299, CFAP36,
CFAP410, CFAP418, CFAP43, CFAP46, CFAP52, CFAP53, CFAP54, CFAP57, CFAP61, CFAP65, CFAP68, CFAP69, CFAP73, CFAP74, CFAP77, CFAP96, CFAP97, CFAP99, CFDP1, CFL1, CFL2, CFLAR, CGB7, CGGBP1, CGN,
CGREF1, CGRRF1, CHAC2, CHADL, CHAF1A, CHAF1B, CHAMP1, CHCHD1, CHCHD10, CHCHD2, CHCHD3, CHCHD4, CHCHD6, CHCHD7, CHCT1, CHD1, CHD1L, CHD2, CHD3, CHD4, CHD6, CHD7, CHD8, CHD9, CHDH,
CHEK1, CHEK2, CHERP, CHFR, CHIC1, CHIC2, CHID1, CHIT1, CHKA, CHKB, CHKB-CPT1B, CHLSN, CHM, CHML, CHMP1A, CHMP1B, CHMP2A, CHMP2B, CHMP3, CHMP4A, CHMP4B, CHMP5, CHMP7, CHN1, CHN2,
CHP1, CHPF, CHPF2, CHPT1, CHRAC1, CHRD, CHRM3, CHRNA3, CHRNA4, CHRNA5, CHRNA7, CHRNA9, CHRNE, CHST10, CHST11, CHST12, CHST13, CHST14, CHST15, CHST2, CHST6, CHSY1, CHTF18, CHTF8, CHUK,
CHURC1, CHURC1-FNTB, CIAO1, CIAO2A, CIAO2B, CIAO3, CIAPIN1, CIART, CIB1, CIB2, CIB4, CIBAR1, CIC, CIDEA, CIDEB, CILK1, CIMAP3, CIMIP2C, CIMIP5, CIMIP6, CINP, CIPC, CIRBP, CISD1, CISD2,
CISD3, CISH, CIT, CITED1, CITED2, CITED4, CIZ1, CKAP2, CKAP2L, CKAP4, CKAP5, CKB, CKLF, CKLF-CMTM1, CKS1B, CKS2, CLASP1, CLASP2, CLASRP, CLBA1, CLCC1, CLCN2, CLCN3, CLCN5, CLCN6,
CLCN7, CLDN1, CLDN12, CLDN14, CLDN16, CLDN4, CLDN6, CLDN7, CLDND1, CLDND2, CLEC16A, CLEC2L, CLGN, CLHC1, CLIC1, CLIC4, CLINT1, CLIP1, CLIP2, CLK1, CLK2, CLK3, CLK4, CLN3, CLN5,
CLN6, CLN8, CLNS1A, CLOCK, CLP1, CLPB, CLPP, CLPSL2, CLPTM1, CLPTM1L, CLPX, CLSTN1, CLSTN2, CLSTN3, CLTA, CLTB, CLTC, CLTCL1, CLU, CLUH, CLUL1, CMBL, CMC1, CMC2, CMC4,
CMPK1, CMPK2, CMSS1, CMTM3, CMTM4, CMTM6, CMTM7, CMTR1, CMTR2, CNBD2, CNBP, CNDP2, CNEP1R1, CNGA4, CNIH1, CNIH2, CNIH3, CNIH4, CNKSR3, CNN2, CNN3, CNNM2, CNNM3, CNNM4, CNOT1,
CNOT10, CNOT11, CNOT12, CNOT2, CNOT4, CNOT6, CNOT6L, CNOT7, CNOT8, CNOT9, CNP, CNPPD1, CNPY1, CNPY2, CNPY3, CNPY4, CNR1, CNRIP1, CNST, CNTD1, CNTFR, CNTLN, CNTN2, CNTNAP2, CNTNAP3B,
CNTRL, CNTROB, COA1, COA3, COA4, COA5, COA6, COA7, COA8, COASY, COBLL1, COG1, COG2, COG3, COG4, COG5, COG6, COG7, COG8, COIL, COL11A2, COL12A1, COL15A1, COL16A1, COL19A1,
COL1A1, COL23A1, COL25A1, COL26A1, COL27A1, COL2A1, COL4A1, COL4A2, COL4A3, COL4A4, COL4A5, COL4A6, COL5A1, COL6A1, COL6A2, COL9A2, COL9A3, COLEC11, COLGALT1, COMMD1, COMMD10, COMMD2, COMMD3, COMMD3-BMI1, COMMD4,
COMMD5, COMMD6, COMMD7, COMMD8, COMMD9, COMT, COMTD1, COP1, COPB1, COPB2, COPE, COPG1, COPG2, COPRS, COPS2, COPS3, COPS4, COPS5, COPS6, COPS7A, COPS7B, COPS8, COPS9, COPZ1, COQ10A,
COQ10B, COQ2, COQ3, COQ4, COQ5, COQ6, COQ7, COQ8A, COQ8B, COQ9, CORIN, CORO1A, CORO1B, CORO1C, CORO2A, CORO2B, CORO6, CORO7, CORO7-PAM16, COTL1, COX10, COX14, COX15, COX16, COX17,
COX18, COX19, COX20, COX5A, COX5B, COX6A1, COX6B1, COX6B2, COX6C, COX7A2, COX7A2L, COX7B, COX7C, COXFA4, COXFA4L3, CPAP, CPB1, CPD, CPE, CPEB1, CPEB2, CPEB3, CPEB4, CPED1, CPLANE1,
CPLANE2, CPLX2, CPM, CPNE1, CPNE2, CPNE3, CPNE4, CPNE5, CPNE7, CPNE8, CPOX, CPPED1, CPQ, CPSF1, CPSF2, CPSF3, CPSF4, CPSF6, CPSF7, CPT1A, CPT1B, CPT2, CPTP, CPVL, CRABP2,
CRACD, CRACDL, CRACR2A, CRACR2B, CRADD, CRAMP1, CRAT, CRBN, CRCP, CREB1, CREB3, CREB3L2, CREB3L4, CREB5, CREBBP, CREBL2, CREBRF, CREBZF, CREG2, CRELD1, CRELD2, CREM, CRHR1, CRHR2, CRIM1,
CRIP1, CRIP2, CRIPAK, CRISPLD1, CRISPLD2, CRK, CRKL, CRLF1, CRLF3, CRLS1, CRMP1, CRNKL1, CROCC, CROT, CRPPA, CRTAM, CRTAP, CRTC1, CRTC2, CRTC3, CRY1, CRYBA2, CRYBG1, CRYBG2, CRYBG3,
CRYGS, CRYL1, CRYM, CRYZ, CRYZL1, CS, CSAD, CSAG1, CSDE1, CSE1L, CSF1, CSF3, CSGALNACT2, CSHL1, CSK, CSKMT, CSMD3, CSNK1A1, CSNK1D, CSNK1E, CSNK1G1, CSNK1G2, CSNK1G3, CSNK2A1, CSNK2B,
CSPG4, CSPG5, CSPP1, CSRNP1, CSRNP2, CSRP1, CSRP2, CST9, CSTB, CSTF1, CSTF2, CSTF2T, CSTF3, CSTPP1, CT62, CTBP1, CTBP2, CTBS, CTC1, CTCF, CTDNEP1, CTDP1, CTDSP1, CTDSP2, CTDSPL,
CTDSPL2, CTH, CTIF, CTNNA1, CTNNAL1, CTNNB1, CTNNBIP1, CTNNBL1, CTNND2, CTNS, CTPS1, CTPS2, CTR9, CTSA, CTSB, CTSC, CTSD, CTSH, CTSL, CTSV, CTTN, CTTNBP2, CTTNBP2NL, CTU1, CTU2,
CUEDC1, CUEDC2, CUL1, CUL2, CUL3, CUL4A, CUL4B, CUL5, CUL7, CUL9, CUTA, CUTC, CUX1, CUX2, CWC15, CWC22, CWC25, CWC27, CWF19L1, CX3CL1, CXADR, CXCL12, CXCL14, CXCL16, CXCL2,
CXCL3, CXCR6, CXorf38, CXorf58, CXXC4, CXXC5, CYB561, CYB561A3, CYB561D1, CYB561D2, CYB5A, CYB5B, CYB5D1, CYB5D2, CYB5R3, CYB5R5, CYBC1, CYBRD1, CYC1, CYCS, CYFIP1, CYFIP2, CYGB, CYLD, CYP1B1,
CYP20A1, CYP26A1, CYP26B1, CYP2E1, CYP2R1, CYP2U1, CYP39A1, CYP46A1, CYP4V2, CYP51A1, CYREN, CYRIB, CYS1, CYSRT1, CYSTM1, CYTH1, CYTH2, CYTH3, CZIB, D2HGDH, DAAM1, DAB1, DAB2, DAB2IP, DACT1,
DACT3, DAD1, DAG1, DAGLA, DAGLB, DALRD3, DAND5, DAP, DAP3, DAPK1, DAPK2, DAPK3, DAPL1, DARS1, DARS2, DAXX, DAZAP1, DAZAP2, DBF4, DBF4B, DBI, DBN1, DBNDD1, DBNDD2, DBNL,
DBP, DBR1, DBX2, DCAF1, DCAF11, DCAF12, DCAF13, DCAF15, DCAF17, DCAF4, DCAF5, DCAF6, DCAF7, DCAF8, DCAKD, DCBLD1, DCBLD2, DCC, DCDC2, DCHS2, DCK, DCLK2, DCLRE1A, DCLRE1B, DCLRE1C,
DCN, DCP1A, DCP1B, DCP2, DCPH1, DCPS, DCTD, DCTN1, DCTN2, DCTN3, DCTN4, DCTN5, DCTN6, DCTPP1, DCUN1D1, DCUN1D2, DCUN1D3, DCUN1D4, DCUN1D5, DCXR, DDAH2, DDB1, DDB2, DDHD1, DDHD2,
DDI2, DDIAS, DDIT3, DDIT4, DDOST, DDR1, DDRGK1, DDX1, DDX17, DDX18, DDX19A, DDX19B, DDX20, DDX21, DDX23, DDX24, DDX25, DDX27, DDX28, DDX31, DDX39A, DDX39B, DDX3X, DDX41, DDX42,
DDX46, DDX47, DDX49, DDX5, DDX50, DDX51, DDX52, DDX54, DDX55, DDX56, DDX59, DDX6, DEAF1, DECR1, DECR2, DEDD, DEDD2, DEF8, DEGS1, DEK, DELE1, DEMA1, DENND11, DENND1A, DENND1B,
DENND2A, DENND2B, DENND2C, DENND3, DENND4A, DENND4B, DENND4C, DENND5A, DENND5B, DENND6A, DENND6B, DENR, DEPDC1B, DEPDC4, DEPDC5, DERA, DERL1, DERL2, DERL3, DERPC, DESI1, DESI2, DET1, DEXI, DFFA,
DFFB, DGAT1, DGAT2, DGCR6L, DGCR8, DGKA, DGKD, DGKE, DGKG, DGKH, DGKI, DGKQ, DGKZ, DGLUCY, DGUOK, DHCR24, DHCR7, DHDDS, DHDH, DHFR, DHFR2, DHODH, DHPS, DHRS1, DHRS11,
DHRS12, DHRS13, DHRS3, DHRS4, DHRS7, DHRSX, DHTKD1, DHX15, DHX16, DHX29, DHX30, DHX32, DHX33, DHX34, DHX35, DHX36, DHX38, DHX57, DHX8, DHX9, DIABLO, DIAPH1, DIAPH3, DICER1, DIDO1,
DIMT1, DIP2A, DIP2B, DIP2C, DIPK1B, DIPK2A, DIRAS2, DIS3, DIS3L, DIS3L2, DISC1, DISP3, DIXDC1, DKC1, DKKL1, DLAT, DLC1, DLD, DLEU1, DLG1, DLG2, DLG3, DLG4, DLGAP2, DLGAP4,
DLGAP5, DLK2, DLL1, DLL3, DLL4, DLST, DLX1, DLX2, DLX3, DLX4, DMAC2, DMAC2L, DMAP1, DMGDH, DMKN, DMRT2, DMRTA2, DMTF1, DMWD, DMXL1, DMXL2, DNA2, DNAAF1, DNAAF10, DNAAF11,
DNAAF19, DNAAF3, DNAAF4, DNAAF5, DNAAF8, DNAAF9, DNAH11, DNAH12, DNAH14, DNAH17, DNAH2, DNAH6, DNAH7, DNAH9, DNAI1, DNAI3, DNAI4, DNAI7, DNAJA1, DNAJA2, DNAJA3, DNAJB1, DNAJB11, DNAJB12, DNAJB13,
DNAJB14, DNAJB2, DNAJB4, DNAJB5, DNAJB6, DNAJB9, DNAJC1, DNAJC10, DNAJC11, DNAJC13, DNAJC14, DNAJC16, DNAJC18, DNAJC19, DNAJC2, DNAJC21, DNAJC22, DNAJC24, DNAJC25, DNAJC25-GNG10, DNAJC27, DNAJC28, DNAJC3, DNAJC30, DNAJC4,
DNAJC5, DNAJC6, DNAJC7, DNAJC8, DNAL1, DNAL4, DNALI1, DNER, DNLZ, DNM1, DNM1L, DNM2, DNM3, DNMBP, DNMT1, DNMT3A, DNMT3B, DNPEP, DNPH1, DNTTIP1, DNTTIP2, DOC2A, DOCK1, DOCK10, DOCK3,
DOCK4, DOCK6, DOCK7, DOCK9, DOHH, DOK1, DOK6, DOK7, DOLK, DOLPP1, DONSON, DOP1A, DOP1B, DOT1L, DPAGT1, DPCD, DPEP1, DPF3, DPH1, DPH2, DPH3, DPH5, DPH6, DPH7, DPM1,
DPM2, DPP3, DPP4, DPP7, DPP8, DPP9, DPY19L1, DPY19L3, DPY19L4, DPYSL2, DPYSL3, DPYSL5, DR1, DRAM1, DRAM2, DRAP1, DRAXIN, DRC10, DRC2, DRC3, DRC4, DRC5, DRC8, DRC9, DRD1,
DRD4, DRG1, DRG2, DROSHA, DSCAML1, DSCC1, DSCR4, DSCR8, DSE, DSN1, DST, DSTN, DSTYK, DTD1, DTD2, DTL, DTNA, DTNB, DTNBP1, DTWD1, DTWD2, DTX3L, DTX4, DTYMK, DUS1L,
DUS2, DUS3L, DUS4L, DUSP1, DUSP10, DUSP11, DUSP12, DUSP13B, DUSP14, DUSP15, DUSP16, DUSP18, DUSP19, DUSP2, DUSP22, DUSP23, DUSP28, DUSP3, DUSP4, DUSP5, DUSP6, DUSP7, DUT, DVL1, DVL2,
DVL3, DXO, DYM, DYNC1I2, DYNC1LI1, DYNC1LI2, DYNC2H1, DYNC2I1, DYNC2I2, DYNC2LI1, DYNLL1, DYNLRB1, DYNLT2, DYNLT2B, DYNLT3, DYNLT4, DYRK1A, DYRK1B, DYRK2, DYRK3, DYRK4, DYSF, DZANK1, DZIP1, DZIP1L,
E2F3, E2F4, E2F5, E2F6, E2F7, E2F8, E4F1, EAF1, EAPP, EARS2, EBAG9, EBF1, EBF2, EBF4, EBNA1BP2, EBPL, ECD, ECE1, ECE2, ECEL1, ECH1, ECHDC1, ECHDC2, ECHS1, ECI1,
ECI2, ECPAS, ECSIT, ECT2, EDARADD, EDC4, EDEM1, EDEM3, EDF1, EDN1, EDRF1, EEA1, EED, EEF1A1, EEF1AKMT2, EEF1AKMT3, EEF1AKMT4, EEF1AKMT4-ECE2, EEF1B2, EEF1D, EEF1E1, EEF1G, EEF2, EEF2K, EEFSEC
